ZBTB46 human tf ARCHS4 coexpression
Homo sapiens, Enrichr library ARCHS4 TFs Coexp

Set type: genes whose expression correlates most with the named gene across public RNA-seq samples
Resource: http://amp.pharm.mssm.edu/archs4

Genes (299):
MIDN, TADA2B, RPS27P20, RAB11FIP3, MVK, C1orf122, HCN4, PATZ1, OBSL1, RP11-34E5.4, PIK3R2, TSPAN18, PLCG1, ZFHX2, GNB1, GS1-531I17.3, GNAZ, MEX3A, AC079150.2, RPSAP20, AC010980.2, RACK1, MARCKSL1, MTCH1, DPYSL3,
GNAS, ABCB6, MAB21L3, CHST1, DYNLL2, HOXC9, SMARCA4, FNDC9, EFS, APBA2, RP11-83J16.3, RP11-40C6.2, RP11-195C7.2, MTCL2, LHX5, N4BP3, LRP3, H3P36, ADCYAP1, VSTM2B, LZTS2, ELAVL3, SV2A, SOX14, SEMA4C,
RPL37P6, SRPK2P1, PLEKHG4B, CTXN1, PDCD7, RP11-325O24.5, LLGL1, ROGDI, MUS81, RP11-94D20.1, RP4-535B20.2, HOXD9, RPL7P9, JPH4, WDR86, NKAIN1, NAV1, STMN4, SEPTIN3, ZNRF1, ZFTA, ARVCF, PNPLA3, PCDHB14, PA2G4P2,
CECR2, VASH1, RADIL, UBE2R2, PLXNA3, LINGO1, NKAIN4, RP11-74D7.1, MARK4, GPR153, EEF1A1P41, NACAD, KCNQ2, UBE2QL1, KHDRBS3, RCOR2, ZDHHC11B, GRIK5, CNTFR, PCGF2, SHC2, FBXL16, CACNG7, RPL17P25, ZNF48,
RP11-297B17.2, FAM219A, NISCH, SPRED3, DCHS1, CACNA1E, REEP2, JAM3, VDAC1P4, PRRC2C, MDGA1, LHX2, NEFM, RP11-283C24.2, TCAF1, EVI5L, SLIT1, DGCR5, VARS2, CHST8, SNN, FSCN1, ANO8, RPL17P37, SYT4,
RP11-706O15.8, RP11-216N21.2, DALRD3, CA10, SMO, SMARCD1, NMUR2, LSM14B, FBRSL1, EBF3, KIF5C, VPS37D, NHLH1, FBXO31, APC2, SSBP3, MAP4K4, CAMK2N2, AP3D1, BCAR1, RP11-290L7.3, RPS15AP38, SKOR1, NICOL1, RP11-382A20.3,
IGF2BP2, MEGF8, ASPHD1, SIX5, ARHGEF10L, DUSP26, RP11-296O14.1, AGAP1, HMGB1P24, USP35, GNG5B, ZNF618, NOP56P3, SLC35E2B, STAG2, PPP2R5B, CTD-2574D22.6, PA2G4P3, EFCC1, AC007272.3, ZNF219, PLXNA1, TTC9B, TBC1D16, AP004290.1,
BRD1, TMEM200C, RP11-161H23.8, FAM171A2, B4GALNT4, PLXNB1, CTD-2218G20.1, AC009948.7, RHBDL3, RP5-890O15.3, BRSK2, SRRM3, GDI1, EPHB3, MSRB2, MAB21L2, RP11-302F12.1, CELSR3, RP11-397E7.1, F8A1, ZNF784, PPDPF, GPC2, ITSN1, ADRA2A,
TSR3, AC092933.3, XKR7, CELF4, ROBO3, CSNK1E, FIMP1, EMX2, MBD3, PIP4K2B, KMT5B, STOX2, RP11-367H5.8, INSM1, HOXC6, RPL30P11, HIC2, SBK3, MSANTD3-TMEFF1, ASIC1, CACNA1H, PEAK1, MCF2, SEZ6L2, PAGR1,
RPL37, MAP6, RP11-472B18.1, HS6ST1, FBLL1, FGF11, RABL6, SOX12, GDF11, CENPV, SMIM10L2A, SCRT1, NCAM1, AP2A2, CD276, NPIPA3, NEURL4, FHOD3, UNCX, PRR36, CLNK, RP5-878I13.1, VSX2, CNTN2, TMEM121B,
DTX3, AGPAT4, POMT2, LCMT2, FGFR1, NDN, CHD4, ADGRL1, DLGAP4, NPIPA1, FXR2, LMTK3, PACS2, PTOV1, CNIH2, MAP9, CDKN1C, BARHL2, GNAL, ZSCAN18, CTNNBIP1, KLHL35, RPL13, KLC1, STMN3,
FNDC5, RP11-8J23.1, PINK1, SBK1, IGSF21, INA, LSS, YWHAG, ZNF114, PALM, DPYSL4, COX7C, HOXB5, AGAP3, RND2, PCBP4, RPS20P4, TSHZ1, BASP1, CELF3, UCHL1, CELF6, PPARA, RPS15A
